Gene-disease associations from all sources, text mining included, DisGeNET
Organism: Homo sapiens

INCLUSION BODY MYOPATHY WITH EARLY-ONSET PAGET DISEASE WITH OR WITHOUT FRONTOTEMPORAL DEMENTIA 2: HNRNPA2B1, IGHG3
INCLUSION BODY MYOPATHY WITH EARLY-ONSET PAGET DISEASE WITH OR WITHOUT FRONTOTEMPORAL DEMENTIA 3: HNRNPA1
INCONTINENTIA PIGMENTI, ATYPICAL: IKBKG
INCREASED ANALGESIA FROM KAPPA-OPIOID RECEPTOR AGONIST, FEMALE-SPECIFIC (disorder): MC1R
INCREASED RESPONSIVENESS TO GROWTH HORMONE: GHR
INFANTILE CEREBELLAR-RETINAL DEGENERATION: ACO2, POLR3H
INFANTILE LIVER FAILURE SYNDROME 1: LARS1
INFANTILE LIVER FAILURE SYNDROME 2: NBAS, MARS1
INFECTIONS, RECURRENT, ASSOCIATED WITH ENCEPHALOPATHY, HEPATIC DYSFUNCTION, AND CARDIOVASCULAR MALFORMATIONS: FADD
INFECTIONS, RECURRENT, WITH ENCEPHALOPATHY, HEPATIC DYSFUNCTION, AND CARDIOVASCULAR MALFORMATIONS: FADD, RHEB, TNFRSF1A
INFLAMMATORY BOWEL DISEASE 2: IBD5, NOD2, GALM
INFLAMMATORY BOWEL DISEASE 25, AUTOSOMAL RECESSIVE: IL10RB, CRP
INFLAMMATORY BOWEL DISEASE 28: IL10RA
INFLAMMATORY BOWEL DISEASE 28, AUTOSOMAL RECESSIVE: IL10RA
INFLAMMATORY BOWEL DISEASE 29: INAVA
INFLAMMATORY BOWEL DISEASE 3: IBD3, IBD5
INFLAMMATORY BOWEL DISEASE 5: SLC22A4, NOD2, IRF1, IBD5, IBD6
INFLAMMATORY BOWEL DISEASE, IMMUNODEFICIENCY, AND ENCEPHALOPATHY: TGFB1
INFLAMMATORY SKIN AND BOWEL DISEASE, NEONATAL, 1: ADAM17
INFLAMMATORY SKIN AND BOWEL DISEASE, NEONATAL, 2: EGFR
INFLUENZA, SEVERE, SUSCEPTIBILITY TO: IFITM3
INSULIN RESISTANCE, SEVERE, DIGENIC: PPARG, PPP1R3A
INSULIN RESISTANCE, SUSCEPTIBILITY TO: IRS1, PPP1R3A, PTPN1
INTELLECTUAL DEVELOPMENTAL DISORDER AND RETINITIS PIGMENTOSA: SCAPER
INTELLECTUAL DEVELOPMENTAL DISORDER WITH AUTISM AND SPEECH DELAY: TBR1
INTELLECTUAL DEVELOPMENTAL DISORDER WITH CARDIAC ARRHYTHMIA: GNB5
INTELLECTUAL DEVELOPMENTAL DISORDER WITH DYSMORPHIC FACIES AND BEHAVIORAL ABNORMALITIES: FBXO11, MSH6
INTELLECTUAL DEVELOPMENTAL DISORDER WITH DYSMORPHIC FACIES AND PTOSIS: BRPF1
INTELLECTUAL DEVELOPMENTAL DISORDER WITH DYSMORPHIC FACIES, SEIZURES, AND DISTAL LIMB ANOMALIES: OTUD6B
INTELLECTUAL DEVELOPMENTAL DISORDER WITH GASTROINTESTINAL DIFFICULTIES AND HIGH PAIN THRESHOLD: PPM1D
INTELLECTUAL DEVELOPMENTAL DISORDER WITH HYPERTELORISM AND DISTINCTIVE FACIES: CCNK
INTELLECTUAL DEVELOPMENTAL DISORDER WITH MACROCEPHALY, SEIZURES, AND SPEECH DELAY: PAK1
INTELLECTUAL DEVELOPMENTAL DISORDER WITH NEUROPSYCHIATRIC FEATURES: SLC45A1
INTELLECTUAL DEVELOPMENTAL DISORDER WITH OR WITHOUT EPILEPSY OR CEREBELLAR ATAXIA: RORA
INTELLECTUAL DEVELOPMENTAL DISORDER WITH PERSISTENCE OF FETAL HEMOGLOBIN: BCL11A
INTELLECTUAL DEVELOPMENTAL DISORDER WITH SPEECH DELAY, DYSMORPHIC FACIES, AND T-CELL ABNORMALITIES: BCL11B
INTELLECTUAL DEVELOPMENTAL DISORDER, AUTOSOMAL RECESSIVE 67: EIF3F
INTELLECTUAL DEVELOPMENTAL DISORDER, AUTOSOMAL RECESSIVE 68: TRMT1
INTERLEUKIN 1 RECEPTOR ANTAGONIST DEFICIENCY: IL1RN, IL1A, IL1B
INTERLEUKIN 6, SERUM LEVEL OF, QUANTITATIVE TRAIT LOCUS: IL6R
